# inflammatory myofibroblastic tumor

Organism: Caenorhabditis elegans
Source: Alliance of Genome Resources disease annotations
Evidence codes: IEA electronic annotation

A mesenchymal cell neoplasm that has material basis in myofibroblastic cells admixed with inflammatory cells.

Associated genes (1):
- npp-9 (Nuclear Pore complex Protein): implicated via orthology, IEA based on RANBP2 (Hsa)

Identifier: DOID:0050905
Synonyms: myofibroblastic tumor
Parent terms: is a mesenchymal cell neoplasm
